Organism: Rattus norvegicus
Source: miEAA, GO Annotations indirect mature

microRNAs (1):
- rno-miR-290

microRNA set: protein N-acetylglucosaminyltransferase complex (GO:0017122)
